Organism: Homo sapiens
Source: miEAA, NPInter precursor

microRNAs (2):
- hsa-mir-181c
- hsa-mir-181d

microRNA set: ANKRD29
